# homomeric SMAD protein complex (GO:0071142)

Organism: Mus musculus
Source: miEAA, GO Annotations indirect mature

microRNAs (14):
mmu-miR-140-3p mmu-miR-15a-5p mmu-miR-18a-5p mmu-miR-18b-5p mmu-miR-199a-3p mmu-miR-30a-5p mmu-miR-30c-5p mmu-miR-329-3p mmu-miR-362-3p mmu-miR-466f-3p mmu-miR-466q mmu-miR-467f mmu-miR-497b mmu-miR-669c-3p
